# hepatocyte apoptotic process

Organism: Canis lupus familiaris
Source: Gene Ontology annotations
Aspect: biological process
Evidence codes: IEA electronic annotation

Any apoptotic process in a hepatocyte, the main structural component of the liver.

Genes annotated directly (1):
- ATF2 (activating transcription factor 2): involved in, IEA

Identifier: GO:0097284
Parent terms: is a epithelial cell apoptotic process
